Nucleotide biosynthesis
Rattus norvegicus, Reactome, Enrichment Map gene sets

Identifier: 10183929
Note: members projected from human orthologs

Genes (14):
- Adsl (adenylosuccinate lyase)
- Adss1 (adenylosuccinate synthase 1)
- Adss2 (adenylosuccinate synthase 2)
- Atic (5-aminoimidazole-4-carboxamide ribonucleotide formyltransferase/IMP cyclohydrolase)
- Cad (carbamoyl-phosphate synthetase 2, aspartate transcarbamylase, and dihydroorotase)
- Dhodh (dihydroorotate dehydrogenase)
- Gart (phosphoribosylglycinamide formyltransferase, phosphoribosylglycinamide synthetase, phosphoribosylaminoimidazole synthetase)
- Gmps (guanosine monophosphate synthase)
- Impdh1 (inosine monophosphate dehydrogenase 1)
- Impdh2 (inosine monophosphate dehydrogenase 2)
- Paics (phosphoribosylaminoimidazole carboxylase and phosphoribosylaminoimidazolesuccinocarboxamide synthase)
- Pfas (phosphoribosylformylglycinamidine synthase)
- Ppat (phosphoribosyl pyrophosphate amidotransferase)
- Umps (uridine monophosphate synthetase)
